Organism: Homo sapiens
Source: Gene Ontology annotations
Aspect: biological process
Evidence codes: IBA biological aspect of ancestor; IEA electronic annotation; IMP mutant phenotype; IPI physical interaction

Genes annotated directly (3):
- GAA (alpha glucosidase): acts upstream of or within, IMP PMID:5264799 | involved in, IEA
- GABARAPL1 (GABA type A receptor associated protein like 1): acts upstream of or within, IPI with STBD1 PMID:21893048 | involved in, IEA
- STBD1 (starch binding domain 1): involved in, IMP PMID:20810658; IBA; IEA

Genes annotated directly: involved in, IBA (9):
- ATG12 (autophagy related 12)
- ATG2A (autophagy related 2A)
- ATG2B (autophagy related 2B)
- ATG3 (autophagy related 3)
- RB1CC1 (RB1 inducible coiled-coil 1)
- WDR45 (WD repeat domain 45)
- WDR45B (WD repeat domain 45B)
- WIPI1 (WD repeat domain, phosphoinositide interacting 1)
- WIPI2 (WD repeat domain, phosphoinositide interacting 2)

GO term: glycophagy
The selective degradation of glycogen by macroautophagy.
Identifier: GO:0061723
Parent terms: is a glycogen catabolic process; is a macroautophagy
